Organism: Homo sapiens
Source: Enrichr library Rummagene transcription factors
Set type: gene sets mined from supplementary tables of open-access papers
Resource: https://rummagene.com/

Genes (11):
BCL6, ETS1, FOS, HOXA9, KLF4, LMO2, PPARG, PRDM1, RARA, RARG, SMAD4

Gene set: PMC2810662-gb-2009-10-11-r121-S6.XLSX-Sheet2-KLF10 KLF10
Study: PMC2810662
